Organism: Mus musculus
Source: Mouse Genome Informatics, Mammalian Phenotype annotations of single-gene genotypes

Genes whose perturbation gives this phenotype (6):
- Abcd1 (ATP-binding cassette, sub-family D member 1): Abcd1<tm1Kds>/Y PMID:15489218
- Arid5b (AT-rich interaction domain 5B): Arid5b<tm1Pjh>/Arid5b<tm1Pjh> PMID:11483573
- B4galt1 (UDP-Gal:betaGlcNAc beta 1,4- galactosyltransferase, polypeptide 1): B4galt1<tm1Shur>/B4galt1<tm1Shur> PMID:9013935
- Drd2 (dopamine receptor D2): Drd2<tm1Ebo>/Drd2<tm1Ebo> PMID:9717839
- Lepr (leptin receptor): Lepr<db-9J>/Lepr<db-9J>
- Nr3c1 (nuclear receptor subfamily 3, group C, member 1): Nr3c1<tm1Gsc>/Nr3c1<tm1Gsc> PMID:7628695

Phenotype: abnormal adrenal gland zona reticularis morphology
any structural anomaly of the inner zone of the adrenal cortex that produces the enzymes that convert pregnenolone, a 21-carbon steroid, to 19-carbon steroids
Identifier: MP:0008295
Synonyms: abnormal adrenal reticularis morphology; abnormal zona reticularis morphology; abnormal zona reticulata morphology
Parent terms: is a abnormal adrenal cortex morphology
